Disease: fragile X-associated tremor/ataxia syndrome
Species: Mus musculus
Database: Alliance of Genome Resources disease annotations
Description: A X-linked hereditary ataxia that is characterized by adult-onset progressive intention tremor and gait ataxia, has material basis in expanded trinucleotide repeat of the FMR1 gene that results in a toxic gain of function of FMR1 RNA.
Identifier: DOID:0050879
Synonyms: Fragile X Tremor Ataxia Syndrome; FXTAS; FXTAS syndrome
Parent terms: is a X-linked hereditary ataxia; is a fragile X syndrome; is a Tremor
Evidence codes: IEA electronic annotation; TAS traceable author statement

Associated genes (1):
- Fmr1 (fragile X messenger ribonucleoprotein 1): implicated, TAS (Fmr1<tm2Cgr>) PMID:15876460 | implicated via orthology, IEA based on FMR1 (Hsa)
